extensions
Homo sapiens, Harmonizome dataset GeneRIF Biological Term Annotations

Set type: biological term
Association: gene-biological term associations from literature-supported statements describing functions of genes
Measurement: association by literature curation

Genes (22):
AMPD2, CDC42, CEACAM5, CEACAM6, CIB1, CNMD, DLG4, EIF4B, GIMAP7, GJA1, MIA, PARP1, PDE12, RAPGEF1, RND1, SDC1, STAT1, STMN2, THRA, THRB, TJP1, TRIM5
